# adenylate cyclase-modulating G protein-coupled receptor signaling pathway

Organism: Homo sapiens
Source: Gene Ontology annotations
Aspect: biological process
Evidence codes: IBA biological aspect of ancestor; IDA direct assay; IEA electronic annotation; IMP mutant phenotype; ISS sequence or structural similarity; TAS traceable author statement

A G protein-coupled receptor signaling pathway in which the signal is transmitted via the activation or inhibition of adenylyl cyclase activity and a subsequent change in the intracellular concentration of cyclic AMP (cAMP).

Genes annotated directly (30):
- ADCY2 (adenylate cyclase 2): involved in, ISS
- ADCY4 (adenylate cyclase 4): involved in, ISS
- ADGRG6 (adhesion G protein-coupled receptor G6): involved in, ISS; IEA
- ADORA2A (adenosine A2a receptor): involved in, TAS PMID:10899090
- ADRA1B (adrenoceptor alpha 1B): involved in, TAS PMID:10820200
- ADRA1D (adrenoceptor alpha 1D): involved in, TAS PMID:10820200
- ADRB2 (adrenoceptor beta 2): involved in, TAS PMID:2823249
- ADRB3 (adrenoceptor beta 3): involved in, TAS PMID:1718744
- AVPR2 (arginine vasopressin receptor 2): involved in, TAS PMID:10880054
- CACNA1D (calcium voltage-gated channel subunit alpha1 D): involved in, ISS
- CCR3 (C-C motif chemokine receptor 3): involved in, TAS PMID:10201960
- CHRM2 (cholinergic receptor muscarinic 2): involved in, TAS PMID:8139539
- CNR1 (cannabinoid receptor 1): involved in, IDA PMID:18761332
- CRHR2 (corticotropin releasing hormone receptor 2): involved in, TAS PMID:8536644; IBA
- FPR1 (formyl peptide receptor 1): involved in, TAS PMID:10889468
- GALR2 (galanin receptor 2): involved in, TAS PMID:9685625
- GCGR (glucagon receptor): involved in, TAS PMID:8144028; IMP PMID:9287038; IEA
- GLP2R (glucagon like peptide 2 receptor): involved in, TAS PMID:9990065; IBA; IEA
- GNA13 (G protein subunit alpha 13): involved in, ISS; IEA
- GNAI1 (G protein subunit alpha i1): involved in, IEA; ISS; IBA
- GPR171 (G protein-coupled receptor 171): involved in, ISS; IEA
- GPR88 (G protein-coupled receptor 88): involved in, IDA PMID:23936473
- GRK5 (G protein-coupled receptor kinase 5): involved in, TAS PMID:8626574
- MC4R (melanocortin 4 receptor): involved in, TAS PMID:8794897
- PRKACB (protein kinase cAMP-activated catalytic subunit beta): involved in, TAS PMID:12420224
- PTGER4 (prostaglandin E receptor 4): involved in, IDA PMID:8163486
- PTH1R (parathyroid hormone 1 receptor): involved in, IDA PMID:19674967
- RAPGEF2 (Rap guanine nucleotide exchange factor 2): involved in, IDA PMID:23800469; IEA
- RIMS2 (regulating synaptic membrane exocytosis 2): acts upstream of or within, ISS
- WASF2 (WASP family member 2): involved in, TAS PMID:9732292

Genes annotated directly: involved in, IEA; IBA (5):
GNAT3, GNAZ, GNAT2, GNAT1, GNAI3

Genes annotated directly: involved in, IBA (12):
GNA12 GNA11 ADCYAP1R1 SCTR GIPR GCG DRD4 HTR6 VIPR1 VIPR2 PTH2R GNA14

Genes annotated directly: involved in, IEA (13):
- CALCR (calcitonin receptor)
- DRD2 (dopamine receptor D2)
- DRD3 (dopamine receptor D3)
- GNAI2 (G protein subunit alpha i2)
- GNAO1 (G protein subunit alpha o1)
- MC3R (melanocortin 3 receptor)
- MRGPRD (MAS related GPR family member D)
- MRGPRE (MAS related GPR family member E)
- MRGPRG (MAS related GPR family member G)
- MRGPRX1 (MAS related GPR family member X1)
- MRGPRX2 (MAS related GPR family member X2)
- MRGPRX3 (MAS related GPR family member X3)
- MRGPRX4 (MAS related GPR family member X4)

Further genes annotated to more specific terms (213):
ABCA1, ADCY1, ADCY10, ADCY3, ADCY5, ADCY6, ADCY7, ADCY8, ADCY9, ADCYAP1, ADGRD1, ADGRF1, ADGRF2P, ADGRF3, ADGRF4, ADGRF5, ADGRG2, ADGRG3, ADGRG4, ADGRG5, ADGRL3, ADISSP, ADM, ADM2, ADM5,
ADORA1, ADORA2B, ADORA3, ADRA1A, ADRA2A, ADRA2B, ADRA2C, ADRB1, AKAP12, AKAP5, AKAP6, APLNR, APP, C3AR1, C5AR1, CALCA, CALCB, CALCRL, CASR, CHGA, CHRM1, CHRM3, CHRM4, CHRM5, CNR2,
CORT, CRHR1, CXCL10, CXCL11, CXCL9, CXCR3, CXCR4, DGKQ, DRD1, DRD5, FBN1, FFAR3, FFAR4, FLNA, FPR2, FSHR, GABBR1, GABBR2, GAL, GALR1, GHRH, GHRHR, GIP, GLP1R, GNAL,
GNAQ, GNAS, GNB1, GNG2, GPBAR1, GPER1, GPHA2, GPHB5, GPR101, GPR119, GPR12, GPR146, GPR157, GPR161, GPR176, GPR26, GPR3, GPR35, GPR37, GPR37L1, GPR4, GPR6, GPR61, GPR62, GPR65,
GPR68, GPR78, GPRC6A, GRIK3, GRM1, GRM2, GRM3, GRM4, GRM5, GRM6, GRM7, GRM8, HCAR1, HCAR3, HRH2, HRH3, HRH4, HTR1A, HTR1B, HTR1D, HTR1E, HTR1F, HTR4, HTR5A, HTR7,
IAPP, INSL3, LHCGR, LPAR1, LPAR2, LPAR3, MAPK7, MARCO, MC1R, MC2R, MC5R, MCHR1, MTNR1A, NMUR1, NMUR2, NPY, NPY1R, NPY2R, OPN3, OPN4, OPN5, OPRK1, OPRL1, OPRM1, OR1A1,
OR1E3, OR1G1, OR51E2, OR5AN1, OR5V1, OR6A2, OXER1, OXTR, P2RY1, P2RY12, PALM, PDE2A, PF4, POMC, PRKACA, PRKACG, PRKAR1A, PRKAR1B, PRKAR2A, PRKAR2B, PRKX, PSAP, PSAPL1, PTGER1, PTGER2,
PTGER3, PTGFR, PTGIR, PTH, PTHLH, RAMP1, RAMP2, RAMP3, RAP1A, RAP1B, RAPGEF3, RGS1, RIT2, RXFP1, RXFP2, S1PR1, S1PR2, S1PR3, S1PR4, S1PR5, SCT, SMO, TAAR1, TAAR5, TAAR6,
TAAR9, TAC1, TAC3, TACR1, TACR2, TACR3, TBXA2R, TCP11, TRH, TSHR, UCN2, UCN3, VIP

Identifier: GO:0007188
Synonyms: adenylate cyclase-modulating GPCR signaling pathway; G protein signaling, coupled to cAMP nucleotide second messenger; G protein signaling, coupled to cyclic AMP nucleotide second messenger; G protein signalling, coupled to cAMP nucleotide second messenger; G protein signalling, coupled to cyclic AMP nucleotide second messenger; G-protein signaling, coupled to cAMP nucleotide second messenger
Parent terms: is a G protein-coupled receptor signaling pathway
Child terms with annotated genes: adenylate cyclase-activating G protein-coupled receptor signaling pathway (177); adenylate cyclase-inhibiting G protein-coupled receptor signaling pathway (97)
